GO term: Golgi medial cisterna membrane
Species: Bos taurus
Database: Gene Ontology annotations
Description: The lipid bilayer surrounding any of the thin, flattened compartments that form the medial portion of the Golgi complex.
Identifier: GO:1990675
Synonyms: Golgi apparatus medial cisterna membrane; medial-Golgi cisterna membrane
Parent terms: is a Golgi cisterna membrane; part of Golgi medial cisterna
Aspect: cellular component
Evidence codes: IEA electronic annotation

Genes annotated directly (1):
- ST3GAL1 (ST3 beta-galactoside alpha-2,3-sialyltransferase 1): located in, IEA
